Relations of Homo sapiens CD46 in curated interaction databases, through Pathway Commons

CD46 interacts with AGR3 (IntAct/BioGRID) [PMID 32296183]; ANKRD46 (IntAct/BioGRID) [PMID 32296183]; C3 (IntAct/HPRD) [PMID 1717583, 23086448]; C4A (HPRD) [PMID 1717583]; C4B (HPRD) [PMID 1717583]; C4B_2 (HPRD) [PMID 1717583]; CANX (BioGRID) [PMID 35271311]; CD151 (BioGRID) [PMID 10741407]; CD81 (IntAct/BioGRID) [PMID 10741407, 30024968, 32900848]; CD82 (BioGRID) [PMID 10741407]; CD9 (BioGRID) [PMID 10741407]; CFTR (IntAct) [PMID 36012204]; CSTF3 (BioGRID) [PMID 35831314]; DLG4 (BioGRID/HPRD) [PMID 11714708]; GIGYF2 (IntAct/BioGRID) [PMID 30021884]; GNA11 (BioGRID) [PMID 35831314]; GPR37L1 (IntAct/BioGRID) [PMID 32296183]; HNF4A (BIND) [PMID 14988562]; ITGA2 (BioGRID) [PMID 10741407]; ITGB1 (BioGRID/HPRD) [PMID 10741407]; JAG1 (IntAct) [PMID 23086448]; KRAS (IntAct/BioGRID) [PMID 30194290]; LAMTOR3 (BioGRID) [PMID 35831314]; LLGL1 (HPRD) [PMID 11714708]; LMBR1L (BioGRID) [PMID 31073040].
CD46 interacts with MGAT5B (BioGRID) [PMID 32296183]; MSN (BioGRID/HPRD) [PMID 7884872]; NONO (BioGRID) [PMID 31815296]; NRAS (IntAct/BioGRID) [PMID 30194290, 35831314]; POGLUT1 (BioGRID) [PMID 35831314]; POU4F2 (IntAct/BioGRID) [PMID 32296183]; PPP1CA (IntAct) [PMID 37100772]; PYCR1 (BioGRID) [PMID 35831314]; RHOG (BioGRID) [PMID 31871319]; RNF4 (BioGRID) [PMID 29180619]; SLAMF1 (IntAct) [PMID 20010840]; SRC (BioGRID/HPRD) [PMID 10657632]; STK39 (IntAct) [PMID 20694009]; TGOLN2 (BioGRID) [PMID 35696571]; TRIM16L (IntAct/BioGRID) [PMID 28514442]; TSPAN4 (HPRD) [PMID 10741407]; VTI1B (IntAct/BioGRID) [PMID 32296183]; WNK1 (BioGRID) [PMID 35831314]; YES1 (BioGRID/HPRD) [PMID 11901164]; ZRANB1 (BioGRID) [PMID 35944360].